mannose transmembrane transport
Mus musculus, Gene Ontology annotations

The process in which mannose is transported across a lipid bilayer, from one side of a membrane to the other. Mannose is the aldohexose manno-hexose, the C-2 epimer of glucose. The D-(+)-form is widely distributed in mannans and hemicelluloses and is of major importance in the core oligosaccharide of N-linked oligosaccharides of glycoproteins.

Identifier: GO:0015761
Parent terms: is a hexose transmembrane transport
Aspect: biological process
Evidence codes: IEA electronic annotation

Genes annotated directly (1):
- Slc5a10 (solute carrier family 5 (sodium/glucose cotransporter), member 10): involved in, IEA
